# Monocyte, Rectum

Organism: Homo sapiens
Source: CellMarker 2.0
Tissue: Rectum
Condition: normal

Marker genes (7):
- CST3 (cystatin C): experiment (PMID 33359089)
- CXCL2 (C-X-C motif chemokine ligand 2): experiment (PMID 33359089)
- CXCL8 (C-X-C motif chemokine ligand 8): reported as IL8; experiment (PMID 33359089)
- IL1B (interleukin 1 beta): experiment (PMID 33359089)
- IL1RN (interleukin 1 receptor antagonist): experiment (PMID 33359089)
- LYZ (lysozyme): experiment (PMID 33359089)
- S100A8 (S100 calcium binding protein A8): experiment (PMID 33359089)

Cell Ontology: CL:0000576
Papers: Single-Cell Transcriptional Survey of Ileal-Anal Pouch Immune Cells From Ulcerative Colitis Patients. Gastroenterology 2020 (PMID 33359089)
